Organism: Mus musculus (genes given as human orthologs)
Source: Harmonizome dataset MPO Gene-Phenotype Associations
Set type: phenotype
Association: gene-phenotype associations from phenotyping studies of knockout mice
Measurement: association by various assays depending on phenotype

Genes (39):
USP14, RORA, VEGFA, PHOX2B, PRKN, HOXA2, CNTFR, NAGLU, BAX, TOR1A, GALC, DCC, IL17RD, CASP2, NFIB, AGTPBP1, BCL2, NPC1, NTN1, HOXB2, NMNAT2, VAC14, HOXA1, HOXB1, GBX2,
NTRK2, ATP2B2, GRID2, ASCL1, KCNJ6, CACNA2D2, CLCF1, ATOH1, NRP1, KIF2A, SOD2, LUZP1, PIKFYVE, PHOX2A

Gene list: abnormal pons morphology
any structural anomaly of the band of nerve fibers in the brain connecting the medulla oblongata and the mesencephalon; this region conveys information about movement from the cerebral hemisphere to the cerebellum (Mammalian Phenotype Ontology, MP_0000848)
Link: http://www.informatics.jax.org/searches/Phat.cgi?id=MP:0000848
